microRNA set: Insulin resistance
Species: Homo sapiens
Database: miEAA, KEGG mature

microRNAs (1512):
hsa-miR-4682, hsa-miR-203a-3p, hsa-miR-2113, hsa-miR-1202, hsa-miR-136-3p, hsa-miR-3120-3p, hsa-miR-5011-5p, hsa-miR-6830-5p, hsa-miR-3170, hsa-miR-377-3p, hsa-miR-4644, hsa-miR-423-3p, hsa-miR-302b-3p, hsa-miR-3143, hsa-miR-718, hsa-miR-3675-3p, hsa-miR-6812-5p, hsa-miR-6799-3p, hsa-miR-4483, hsa-miR-548h-3p, hsa-miR-4741, hsa-miR-98-5p, hsa-miR-580-3p, hsa-miR-4722-3p, hsa-miR-924,
hsa-miR-548y, hsa-miR-489-3p, hsa-miR-133b, hsa-miR-4643, hsa-miR-4657, hsa-miR-519e-5p, hsa-miR-6715a-3p, hsa-miR-4310, hsa-miR-151a-5p, hsa-miR-181b-5p, hsa-miR-27a-5p, hsa-miR-15b-5p, hsa-miR-302d-5p, hsa-miR-4784, hsa-miR-1262, hsa-miR-6867-5p, hsa-miR-26b-5p, hsa-miR-20a-3p, hsa-miR-4269, hsa-miR-3916, hsa-miR-662, hsa-miR-4697-5p, hsa-miR-4527, hsa-miR-892c-3p, hsa-miR-6854-5p,
hsa-miR-627-5p, hsa-miR-4739, hsa-miR-185-3p, hsa-miR-4524a-3p, hsa-miR-5000-5p, hsa-miR-154-5p, hsa-miR-3190-5p, hsa-miR-5690, hsa-miR-1268a, hsa-miR-4742-3p, hsa-miR-34c-3p, hsa-miR-579-3p, hsa-miR-5590-3p, hsa-miR-1233-5p, hsa-miR-519c-3p, hsa-miR-429, hsa-miR-3672, hsa-miR-1253, hsa-miR-371b-5p, hsa-miR-542-5p, hsa-miR-642b-5p, hsa-miR-6885-5p, hsa-miR-4753-3p, hsa-miR-147a, hsa-miR-500b-5p,
hsa-miR-378d, hsa-miR-508-5p, hsa-miR-466, hsa-miR-8085, hsa-miR-518f-3p, hsa-miR-550a-3-5p, hsa-miR-1178-3p, hsa-miR-454-3p, hsa-miR-6882-5p, hsa-miR-3685, hsa-miR-4524b-3p, hsa-miR-1537-5p, hsa-miR-431-5p, hsa-miR-7-5p, hsa-miR-4647, hsa-miR-4735-5p, hsa-miR-378b, hsa-miR-4777-3p, hsa-miR-1249-5p, hsa-miR-27a-3p, hsa-miR-4482-3p, hsa-miR-183-3p, hsa-miR-4711-5p, hsa-miR-559, hsa-miR-548aw,
hsa-miR-4798-3p, hsa-miR-3151-5p, hsa-miR-4756-5p, hsa-miR-4323, hsa-miR-149-3p, hsa-miR-23b-3p, hsa-miR-1178-5p, hsa-miR-6866-3p, hsa-miR-8067, hsa-miR-6503-3p, hsa-miR-888-3p, hsa-miR-4446-5p, hsa-miR-4421, hsa-miR-7856-5p, hsa-miR-543, hsa-miR-603, hsa-miR-191-5p, hsa-miR-140-3p, hsa-miR-125a-5p, hsa-miR-548ap-5p, hsa-miR-4512, hsa-miR-6742-3p, hsa-miR-5590-5p, hsa-miR-6761-5p, hsa-miR-6733-5p,
hsa-miR-1304-5p, hsa-miR-4494, hsa-miR-4638-3p, hsa-miR-625-5p, hsa-miR-4477b, hsa-miR-646, hsa-miR-320b, hsa-miR-4716-3p, hsa-miR-1225-3p, hsa-miR-548am-5p, hsa-miR-3646, hsa-miR-6842-5p, hsa-miR-1181, hsa-miR-584-3p, hsa-miR-1200, hsa-miR-212-5p, hsa-miR-4743-5p, hsa-miR-299-3p, hsa-miR-3652, hsa-miR-18a-5p, hsa-miR-4525, hsa-miR-106a-3p, hsa-miR-423-5p, hsa-miR-433-3p, hsa-let-7f-2-3p,
hsa-miR-939-5p, hsa-miR-6729-3p, hsa-miR-6769b-3p, hsa-miR-6799-5p, hsa-miR-34a-3p, hsa-miR-1286, hsa-miR-627-3p, hsa-miR-6795-5p, hsa-miR-4714-3p, hsa-miR-3064-5p, hsa-miR-4436a, hsa-miR-187-3p, hsa-miR-6838-5p, hsa-miR-518a-3p, hsa-miR-25-5p, hsa-miR-4288, hsa-miR-599, hsa-miR-4696, hsa-miR-6780a-3p, hsa-miR-486-5p, hsa-miR-1307-3p, hsa-miR-6769a-3p, hsa-miR-340-5p, hsa-miR-20b-5p, hsa-miR-3175,
hsa-miR-5683, hsa-miR-30b-3p, hsa-miR-3924, hsa-miR-3198, hsa-miR-6833-5p, hsa-miR-92a-3p, hsa-miR-103a-2-5p, hsa-miR-7853-5p, hsa-miR-548ae-5p, hsa-miR-30a-5p, hsa-miR-148b-3p, hsa-miR-487a-3p, hsa-miR-202-5p, hsa-miR-4666a-3p, hsa-miR-6811-3p, hsa-miR-4258, hsa-miR-4317, hsa-miR-499b-3p, hsa-miR-1234-3p, hsa-miR-30c-2-3p, hsa-miR-4293, hsa-miR-500b-3p, hsa-miR-2278, hsa-miR-1275, hsa-miR-373-3p,
hsa-miR-5586-5p, hsa-miR-5689, hsa-miR-4799-5p, hsa-miR-658, hsa-miR-592, hsa-miR-146b-5p, hsa-miR-5695, hsa-miR-6502-5p, hsa-miR-3124-3p, hsa-miR-5195-3p, hsa-miR-6844, hsa-miR-6858-5p, hsa-miR-6893-3p, hsa-miR-8075, hsa-miR-4474-3p, hsa-miR-6764-3p, hsa-miR-6847-5p, hsa-miR-1914-3p, hsa-miR-6751-3p, hsa-miR-4793-3p, hsa-miR-891a-5p, hsa-miR-616-5p, hsa-miR-8069, hsa-miR-219b-3p, hsa-miR-7111-5p,
hsa-miR-330-3p, hsa-miR-935, hsa-miR-5787, hsa-miR-4757-5p, hsa-miR-5582-5p, hsa-miR-512-5p, hsa-miR-192-5p, hsa-miR-4434, hsa-miR-7110-3p, hsa-miR-363-5p, hsa-miR-30e-5p, hsa-miR-363-3p, hsa-miR-3671, hsa-miR-29b-2-5p, hsa-miR-100-5p, hsa-miR-6797-5p, hsa-miR-8081, hsa-miR-302d-3p, hsa-miR-4299, hsa-miR-7158-5p, hsa-miR-302e, hsa-miR-4679, hsa-miR-4662b, hsa-miR-378c, hsa-miR-488-5p,
hsa-miR-8055, hsa-miR-548g-5p, hsa-miR-3173-5p, hsa-miR-188-3p, hsa-miR-505-3p, hsa-miR-3191-5p, hsa-miR-548h-5p, hsa-miR-3162-3p, hsa-miR-378f, hsa-miR-5008-3p, hsa-miR-941, hsa-miR-6873-5p, hsa-miR-6508-5p, hsa-miR-519a-5p, hsa-miR-323b-3p, hsa-miR-6803-3p, hsa-miR-8062, hsa-miR-6514-3p, hsa-miR-4733-5p, hsa-miR-520a-3p, hsa-miR-4771, hsa-miR-149-5p, hsa-miR-410-3p, hsa-miR-216a-3p, hsa-miR-455-3p,
hsa-miR-6783-3p, hsa-miR-3654, hsa-miR-8082, hsa-miR-30e-3p, hsa-miR-5584-5p, hsa-miR-4803, hsa-miR-6741-3p, hsa-miR-4303, hsa-miR-3616-3p, hsa-miR-3176, hsa-miR-6086, hsa-miR-6805-3p, hsa-miR-6512-5p, hsa-miR-378a-3p, hsa-miR-3977, hsa-miR-204-5p, hsa-miR-4707-3p, hsa-miR-3680-3p, hsa-miR-106b-3p, hsa-miR-890, hsa-miR-367-3p, hsa-miR-4278, hsa-miR-340-3p, hsa-miR-99b-3p, hsa-let-7a-2-3p,
hsa-miR-670-3p, hsa-miR-5586-3p, hsa-miR-1272, hsa-miR-6878-5p, hsa-miR-200c-3p, hsa-miR-3921, hsa-miR-4777-5p, hsa-miR-4804-5p, hsa-miR-6737-3p, hsa-miR-7109-5p, hsa-miR-3622b-3p, hsa-miR-6507-5p, hsa-miR-214-5p, hsa-miR-5585-3p, hsa-miR-375-3p, hsa-miR-1304-3p, hsa-miR-129-5p, hsa-miR-4721, hsa-miR-92b-5p, hsa-miR-6822-5p, hsa-miR-422a, hsa-miR-6778-5p, hsa-miR-3942-3p, hsa-miR-7162-3p, hsa-miR-1303,
hsa-miR-4796-3p, hsa-miR-148a-3p, hsa-miR-520d-5p, hsa-miR-32-5p, hsa-miR-181d-5p, hsa-miR-4999-5p, hsa-miR-326, hsa-miR-5197-3p, hsa-miR-3978, hsa-miR-6516-3p, hsa-miR-7157-5p, hsa-miR-92a-2-5p, hsa-miR-637, hsa-miR-542-3p, hsa-miR-297, hsa-miR-3179, hsa-miR-6720-5p, hsa-miR-3937, hsa-miR-302a-5p, hsa-miR-3529-3p, hsa-miR-515-5p, hsa-miR-216b-5p, hsa-miR-4530, hsa-miR-223-3p, hsa-miR-764,
hsa-miR-6855-5p, hsa-miR-4698, hsa-miR-596, hsa-miR-6809-3p, hsa-miR-4301, hsa-miR-7160-5p, hsa-miR-214-3p, hsa-miR-4782-5p, hsa-miR-4639-5p, hsa-miR-4670-5p, hsa-miR-92b-3p, hsa-miR-1247-3p, hsa-miR-4789-3p, hsa-miR-1827, hsa-miR-5693, hsa-miR-5691, hsa-miR-6888-5p, hsa-miR-523-5p, hsa-miR-4768-3p, hsa-miR-3677-5p, hsa-miR-569, hsa-miR-3184-3p, hsa-miR-6876-5p, hsa-miR-183-5p, hsa-miR-3194-3p,
hsa-miR-611, hsa-miR-638, hsa-miR-1912-3p, hsa-miR-129-1-3p, hsa-miR-19b-3p, hsa-miR-575, hsa-miR-744-5p, hsa-miR-483-5p, hsa-miR-5581-5p, hsa-miR-6758-5p, hsa-miR-3180-5p, hsa-miR-4660, hsa-miR-6832-3p, hsa-miR-4731-5p, hsa-miR-597-5p, hsa-miR-4753-5p, hsa-miR-4736, hsa-miR-6127, hsa-miR-6828-5p, hsa-miR-371b-3p, hsa-miR-1298-5p, hsa-miR-552-5p, hsa-miR-103a-3p, hsa-miR-5195-5p, hsa-miR-4260,
hsa-miR-6892-3p, hsa-miR-151b, hsa-miR-4691-5p, hsa-miR-520a-5p, hsa-miR-519b-3p, hsa-miR-4252, hsa-miR-607, hsa-miR-4760-3p, hsa-miR-206, hsa-miR-4482-5p, hsa-miR-382-3p, hsa-miR-22-3p, hsa-miR-1295b-5p, hsa-miR-4509, hsa-miR-329-5p, hsa-miR-548e-5p, hsa-miR-6747-5p, hsa-miR-6504-3p, hsa-miR-8060, hsa-miR-3140-5p, hsa-miR-3126-5p, hsa-miR-4775, hsa-miR-5571-3p, hsa-miR-3065-3p, hsa-miR-9-5p,
hsa-miR-4730, hsa-miR-519d-3p, hsa-miR-4790-3p, hsa-miR-493-3p, hsa-miR-1302, hsa-miR-7154-5p, hsa-miR-6069, hsa-miR-6739-5p, hsa-miR-346, hsa-miR-30b-5p, hsa-miR-376c-3p, hsa-miR-888-5p, hsa-miR-3145-5p, hsa-miR-150-3p, hsa-miR-3681-3p, hsa-miR-6747-3p, hsa-miR-3192-5p, hsa-miR-6894-3p, hsa-miR-518d-3p, hsa-miR-1185-1-3p, hsa-miR-3201, hsa-miR-302a-3p, hsa-miR-4284, hsa-miR-3177-5p, hsa-miR-501-5p,
hsa-miR-3144-3p, hsa-miR-190a-3p, hsa-miR-1343-3p, hsa-miR-193a-3p, hsa-miR-1182, hsa-miR-3925-3p, hsa-miR-3163, hsa-miR-4659a-5p, hsa-miR-6849-5p, hsa-miR-548as-3p, hsa-miR-1287-5p, hsa-miR-1322, hsa-miR-186-3p, hsa-miR-302c-5p, hsa-miR-32-3p, hsa-miR-4516, hsa-miR-548z, hsa-miR-503-5p, hsa-miR-4693-3p, hsa-miR-6804-5p, hsa-miR-4524b-5p, hsa-miR-4804-3p, hsa-miR-5006-5p, hsa-miR-6749-3p, hsa-miR-5196-3p,
hsa-miR-548ar-3p, hsa-miR-4517, hsa-miR-448, hsa-miR-663b, hsa-miR-135a-5p, hsa-miR-6891-3p, hsa-miR-651-3p, hsa-miR-593-5p, hsa-miR-4755-5p, hsa-miR-1324, hsa-miR-495-3p, hsa-miR-4529-5p, hsa-miR-4270, hsa-miR-518f-5p, hsa-miR-3973, hsa-miR-3160-5p, hsa-miR-26a-2-3p, hsa-miR-155-5p, hsa-miR-1-5p, hsa-miR-6817-3p, hsa-miR-219a-5p, hsa-miR-4465, hsa-miR-7113-5p, hsa-miR-4758-3p, hsa-miR-4776-5p,
hsa-miR-6870-3p, hsa-miR-4687-3p, hsa-miR-6872-5p, hsa-miR-574-5p, hsa-miR-3658, hsa-miR-2392, hsa-miR-4480, hsa-miR-138-2-3p, hsa-miR-1301-5p, hsa-miR-374b-5p, hsa-miR-548c-3p, hsa-miR-3121-5p, hsa-miR-3123, hsa-miR-153-3p, hsa-miR-4257, hsa-miR-548at-3p, hsa-miR-532-3p, hsa-miR-3614-3p, hsa-miR-3622a-3p, hsa-miR-4763-3p, hsa-miR-6864-3p, hsa-miR-3692-3p, hsa-miR-485-3p, hsa-miR-550a-5p, hsa-miR-548ah-5p,
hsa-miR-6134, hsa-miR-4659b-5p, hsa-miR-6133, hsa-miR-1229-3p, hsa-miR-23a-3p, hsa-miR-4429, hsa-miR-4787-5p, hsa-miR-6081, hsa-miR-4668-5p, hsa-miR-520c-5p, hsa-miR-7854-3p, hsa-miR-4300, hsa-miR-5587-3p, hsa-miR-7159-3p, hsa-miR-4478, hsa-miR-548u, hsa-miR-3187-3p, hsa-miR-513a-3p, hsa-miR-6805-5p, hsa-miR-4781-3p, hsa-miR-6770-5p, hsa-miR-4769-3p, hsa-miR-4448, hsa-miR-626, hsa-miR-520b-3p,
hsa-miR-6817-5p, hsa-miR-1261, hsa-miR-301b-3p, hsa-miR-6736-3p, hsa-miR-4275, hsa-miR-1281, hsa-miR-3134, hsa-miR-490-5p, hsa-miR-6819-5p, hsa-miR-3650, hsa-miR-663a, hsa-miR-19a-3p, hsa-miR-548ap-3p, hsa-miR-6503-5p, hsa-miR-616-3p, hsa-miR-6780b-5p, hsa-miR-208a-3p, hsa-miR-1231, hsa-miR-548d-3p, hsa-miR-4489, hsa-miR-6757-3p, hsa-miR-16-2-3p, hsa-miR-6858-3p, hsa-miR-497-3p, hsa-miR-7843-5p,
hsa-miR-29b-1-5p, hsa-miR-217-5p, hsa-miR-6851-5p, hsa-miR-1321, hsa-miR-8059, hsa-miR-6515-3p, hsa-miR-8087, hsa-miR-548ad-5p, hsa-miR-4311, hsa-miR-27b-5p, hsa-miR-1298-3p, hsa-miR-6865-3p, hsa-miR-499a-3p, hsa-miR-548au-5p, hsa-miR-4524a-5p, hsa-miR-6077, hsa-miR-708-5p, hsa-miR-4715-3p, hsa-miR-4537, hsa-miR-144-3p, hsa-miR-1228-3p, hsa-miR-877-3p, hsa-miR-561-5p, hsa-miR-4423-3p, hsa-miR-557,
hsa-miR-6083, hsa-miR-301b-5p, hsa-miR-874-3p, hsa-miR-5692b, hsa-miR-3913-3p, hsa-miR-892b, hsa-miR-3127-5p, hsa-miR-548bb-3p, hsa-miR-655-5p, hsa-miR-4283, hsa-miR-6866-5p, hsa-miR-101-3p, hsa-let-7f-1-3p, hsa-miR-4267, hsa-miR-1291, hsa-miR-3121-3p, hsa-miR-324-5p, hsa-miR-5706, hsa-miR-4665-5p, hsa-miR-544a, hsa-miR-452-5p, hsa-miR-6090, hsa-miR-4495, hsa-miR-33a-3p, hsa-miR-1179,
hsa-miR-3166, hsa-miR-26b-3p, hsa-miR-5692c, hsa-miR-21-3p, hsa-miR-208b-3p, hsa-miR-1277-5p, hsa-miR-1236-3p, hsa-miR-6756-5p, hsa-miR-99a-5p, hsa-miR-3154, hsa-miR-143-5p, hsa-miR-497-5p, hsa-miR-3912-5p, hsa-miR-4296, hsa-miR-15a-5p, hsa-miR-6748-3p, hsa-miR-216b-3p, hsa-miR-4531, hsa-miR-200a-5p, hsa-miR-3918, hsa-miR-548s, hsa-miR-6890-3p, hsa-miR-6734-3p, hsa-miR-6785-5p, hsa-miR-7106-3p,
hsa-miR-124-3p, hsa-miR-518c-5p, hsa-miR-6782-3p, hsa-miR-1285-3p, hsa-miR-1260a, hsa-miR-3184-5p, hsa-miR-5007-5p, hsa-miR-6845-3p, hsa-miR-4749-3p, hsa-miR-4492, hsa-miR-7151-5p, hsa-miR-6783-5p, hsa-miR-4762-5p, hsa-miR-4510, hsa-miR-1226-5p, hsa-miR-512-3p, hsa-miR-7151-3p, hsa-miR-548c-5p, hsa-miR-128-3p, hsa-miR-548aq-5p, hsa-miR-181b-3p, hsa-miR-6769a-5p, hsa-miR-7515, hsa-miR-5699-3p, hsa-miR-504-3p,
hsa-miR-6076, hsa-miR-661, hsa-miR-6890-5p, hsa-miR-197-3p, hsa-miR-548t-3p, hsa-miR-3678-5p, hsa-miR-615-3p, hsa-miR-6716-5p, hsa-miR-567, hsa-miR-4491, hsa-miR-3689b-3p, hsa-miR-376a-3p, hsa-miR-636, hsa-miR-770-5p, hsa-miR-301a-5p, hsa-miR-4712-5p, hsa-miR-508-3p, hsa-miR-1910-3p, hsa-miR-4653-5p, hsa-miR-3617-5p, hsa-miR-552-3p, hsa-miR-766-3p, hsa-miR-548w, hsa-miR-6870-5p, hsa-miR-197-5p,
hsa-miR-650, hsa-miR-1292-5p, hsa-miR-548o-5p, hsa-miR-548a-5p, hsa-miR-6840-3p, hsa-miR-6876-3p, hsa-miR-525-5p, hsa-miR-338-3p, hsa-miR-6837-5p, hsa-miR-4498, hsa-miR-378g, hsa-miR-3914, hsa-miR-374b-3p, hsa-miR-5684, hsa-miR-4796-5p, hsa-miR-3150a-3p, hsa-miR-7106-5p, hsa-miR-576-5p, hsa-miR-33b-5p, hsa-miR-4793-5p, hsa-miR-744-3p, hsa-miR-1266-5p, hsa-miR-6782-5p, hsa-miR-519b-5p, hsa-miR-6765-3p,
hsa-miR-6856-3p, hsa-miR-34b-3p, hsa-miR-517-5p, hsa-miR-195-5p, hsa-miR-5581-3p, hsa-miR-7977, hsa-miR-4268, hsa-miR-5580-3p, hsa-miR-664a-3p, hsa-miR-7850-5p, hsa-miR-4778-3p, hsa-miR-548bb-5p, hsa-miR-6072, hsa-miR-450a-1-3p, hsa-miR-2117, hsa-miR-6848-5p, hsa-let-7b-3p, hsa-miR-410-5p, hsa-miR-4436b-3p, hsa-miR-6750-5p, hsa-miR-424-5p, hsa-miR-3162-5p, hsa-miR-513c-5p, hsa-miR-3177-3p, hsa-miR-6089,
hsa-miR-6781-5p, hsa-miR-331-3p, hsa-miR-455-5p, hsa-miR-193a-5p, hsa-miR-4668-3p, hsa-miR-373-5p, hsa-miR-383-3p, hsa-miR-499b-5p, hsa-miR-561-3p, hsa-miR-6504-5p, hsa-miR-940, hsa-miR-1297, hsa-miR-4789-5p, hsa-miR-4463, hsa-miR-6780a-5p, hsa-miR-4719, hsa-miR-6757-5p, hsa-miR-4476, hsa-miR-370-3p, hsa-miR-6130, hsa-miR-6883-3p, hsa-miR-5004-5p, hsa-miR-4725-5p, hsa-miR-320a-3p, hsa-miR-6721-5p,
hsa-miR-6789-3p, hsa-miR-6821-3p, hsa-miR-33a-5p, hsa-miR-7703, hsa-miR-548b-5p, hsa-miR-4725-3p, hsa-miR-145-3p, hsa-miR-181c-5p, hsa-miR-1260b, hsa-miR-93-3p, hsa-miR-210-3p, hsa-miR-891a-3p, hsa-miR-3689d, hsa-miR-3976, hsa-miR-10a-5p, hsa-miR-298, hsa-miR-124-5p, hsa-miR-500a-3p, hsa-miR-5572, hsa-miR-4746-3p, hsa-miR-4464, hsa-miR-1246, hsa-miR-25-3p, hsa-miR-6719-3p, hsa-miR-6827-5p,
hsa-miR-3667-3p, hsa-miR-4720-3p, hsa-miR-4484, hsa-miR-151a-3p, hsa-miR-7154-3p, hsa-miR-4505, hsa-miR-4251, hsa-miR-4676-5p, hsa-miR-548aj-5p, hsa-miR-199b-3p, hsa-miR-6798-5p, hsa-miR-7108-5p, hsa-miR-5194, hsa-miR-6788-5p, hsa-miR-5694, hsa-miR-3188, hsa-let-7e-5p, hsa-miR-9500, hsa-miR-181a-5p, hsa-miR-5006-3p, hsa-miR-613, hsa-miR-6843-3p, hsa-miR-4638-5p, hsa-miR-548av-3p, hsa-miR-362-3p,
hsa-miR-4452, hsa-miR-21-5p, hsa-miR-518b, hsa-miR-578, hsa-miR-6771-3p, hsa-miR-922, hsa-miR-6828-3p, hsa-miR-577, hsa-miR-4713-5p, hsa-miR-4724-3p, hsa-miR-148a-5p, hsa-miR-3941, hsa-miR-16-5p, hsa-miR-518c-3p, hsa-miR-2054, hsa-miR-372-3p, hsa-miR-4526, hsa-miR-6852-5p, hsa-miR-1909-3p, hsa-miR-26a-5p, hsa-miR-500a-5p, hsa-miR-585-3p, hsa-miR-150-5p, hsa-miR-3129-5p, hsa-miR-550b-2-5p,
hsa-miR-4723-5p, hsa-miR-519c-5p, hsa-miR-4441, hsa-miR-4659a-3p, hsa-miR-548d-5p, hsa-miR-937-5p, hsa-miR-3662, hsa-miR-759, hsa-miR-526b-5p, hsa-miR-6835-3p, hsa-miR-107, hsa-miR-211-3p, hsa-miR-623, hsa-miR-200b-3p, hsa-miR-4676-3p, hsa-miR-3064-3p, hsa-miR-7847-3p, hsa-miR-4472, hsa-miR-654-5p, hsa-miR-7113-3p, hsa-miR-1911-3p, hsa-miR-6744-3p, hsa-miR-96-5p, hsa-miR-548ak, hsa-miR-374c-3p,
hsa-miR-548az-3p, hsa-miR-29a-3p, hsa-miR-125b-5p, hsa-miR-320d, hsa-miR-485-5p, hsa-miR-548n, hsa-miR-6883-5p, hsa-miR-4297, hsa-miR-106a-5p, hsa-miR-223-5p, hsa-let-7c-5p, hsa-miR-548at-5p, hsa-miR-496, hsa-let-7c-3p, hsa-miR-4779, hsa-miR-654-3p, hsa-miR-486-3p, hsa-miR-642a-5p, hsa-miR-6875-5p, hsa-miR-3135b, hsa-miR-499a-5p, hsa-miR-15b-3p, hsa-miR-196a-5p, hsa-miR-4713-3p, hsa-miR-1224-5p,
hsa-miR-6864-5p, hsa-miR-1288-5p, hsa-miR-6842-3p, hsa-miR-1238-3p, hsa-miR-1256, hsa-miR-1976, hsa-miR-4689, hsa-miR-215-3p, hsa-miR-99b-5p, hsa-miR-6722-3p, hsa-miR-6869-3p, hsa-miR-221-3p, hsa-miR-4685-5p, hsa-miR-548i, hsa-miR-6885-3p, hsa-miR-665, hsa-miR-6813-5p, hsa-miR-4430, hsa-miR-6792-3p, hsa-miR-8057, hsa-miR-412-3p, hsa-miR-656-3p, hsa-miR-378e, hsa-miR-106b-5p, hsa-miR-7111-3p,
hsa-miR-378a-5p, hsa-miR-4685-3p, hsa-miR-34b-5p, hsa-miR-2861, hsa-miR-195-3p, hsa-miR-505-5p, hsa-miR-6745, hsa-miR-6079, hsa-miR-152-3p, hsa-let-7g-5p, hsa-miR-2909, hsa-miR-612, hsa-miR-1293, hsa-miR-494-3p, hsa-miR-708-3p, hsa-miR-24-3p, hsa-miR-4700-5p, hsa-miR-6500-3p, hsa-miR-605-3p, hsa-miR-3938, hsa-miR-184, hsa-miR-6847-3p, hsa-miR-200a-3p, hsa-miR-365b-3p, hsa-miR-4729,
hsa-miR-449a, hsa-miR-6515-5p, hsa-miR-6887-3p, hsa-miR-4791, hsa-miR-6821-5p, hsa-miR-1248, hsa-miR-4518, hsa-miR-541-5p, hsa-miR-342-3p, hsa-miR-4325, hsa-miR-769-3p, hsa-miR-875-3p, hsa-miR-6768-3p, hsa-miR-3620-3p, hsa-miR-3120-5p, hsa-miR-142-3p, hsa-miR-6516-5p, hsa-miR-3689a-3p, hsa-miR-425-5p, hsa-miR-7150, hsa-miR-141-5p, hsa-miR-4761-3p, hsa-miR-518d-5p, hsa-miR-7157-3p, hsa-miR-125a-3p,
hsa-miR-6884-5p, hsa-miR-4769-5p, hsa-let-7f-5p, hsa-miR-4424, hsa-miR-4667-3p, hsa-miR-8077, hsa-miR-4534, hsa-miR-8064, hsa-miR-193b-3p, hsa-miR-34a-5p, hsa-miR-181b-2-3p, hsa-miR-7161-5p, hsa-miR-4755-3p, hsa-miR-4762-3p, hsa-miR-3668, hsa-miR-4504, hsa-miR-145-5p, hsa-miR-9-3p, hsa-miR-6856-5p, hsa-miR-2467-3p, hsa-miR-3150b-3p, hsa-miR-3926, hsa-miR-4709-3p, hsa-miR-4748, hsa-miR-1207-3p,
hsa-miR-3681-5p, hsa-miR-4680-3p, hsa-miR-4533, hsa-miR-4772-3p, hsa-miR-199a-5p, hsa-miR-5002-5p, hsa-miR-8068, hsa-miR-132-3p, hsa-miR-4740-3p, hsa-miR-199a-3p, hsa-miR-323a-3p, hsa-miR-8063, hsa-miR-105-5p, hsa-miR-5000-3p, hsa-miR-4745-3p, hsa-miR-7851-3p, hsa-miR-6772-3p, hsa-miR-6887-5p, hsa-miR-5687, hsa-miR-6894-5p, hsa-miR-526a-5p, hsa-miR-6877-5p, hsa-miR-3187-5p, hsa-miR-4763-5p, hsa-miR-6786-3p,
hsa-miR-675-3p, hsa-miR-4684-5p, hsa-miR-6853-3p, hsa-miR-5582-3p, hsa-miR-182-5p, hsa-miR-377-5p, hsa-miR-6509-3p, hsa-miR-939-3p, hsa-miR-4262, hsa-miR-511-3p, hsa-miR-4271, hsa-miR-7844-5p, hsa-miR-137-3p, hsa-miR-3157-5p, hsa-miR-4677-3p, hsa-miR-4651, hsa-miR-4468, hsa-let-7b-5p, hsa-miR-942-5p, hsa-miR-1271-5p, hsa-miR-126-3p, hsa-miR-522-5p, hsa-miR-3922-5p, hsa-miR-30d-5p, hsa-miR-545-3p,
hsa-miR-6766-5p, hsa-miR-6827-3p, hsa-miR-548ac, hsa-miR-520g-5p, hsa-miR-4455, hsa-miR-8061, hsa-miR-4768-5p, hsa-miR-370-5p, hsa-miR-6882-3p, hsa-miR-3156-3p, hsa-miR-6881-3p, hsa-miR-6728-3p, hsa-miR-365a-3p, hsa-miR-146a-5p, hsa-miR-4675, hsa-miR-520e-3p, hsa-miR-510-3p, hsa-miR-4761-5p, hsa-miR-452-3p, hsa-miR-98-3p, hsa-miR-6794-3p, hsa-miR-3690, hsa-miR-3161, hsa-miR-520d-3p, hsa-miR-361-3p,
hsa-miR-3714, hsa-miR-26a-1-3p, hsa-miR-1273h-3p, hsa-miR-7155-5p, hsa-miR-6778-3p, hsa-miR-1911-5p, hsa-miR-1538, hsa-miR-130b-5p, hsa-miR-18a-3p, hsa-miR-4420, hsa-miR-1199-5p, hsa-miR-6715b-3p, hsa-miR-6868-3p, hsa-miR-6879-5p, hsa-miR-507, hsa-miR-1296-3p, hsa-miR-5010-3p, hsa-miR-6765-5p, hsa-miR-873-5p, hsa-miR-4322, hsa-miR-562, hsa-miR-211-5p, hsa-miR-6735-5p, hsa-miR-8052, hsa-miR-3612,
hsa-miR-5692a, hsa-miR-6752-5p, hsa-miR-548f-3p, hsa-miR-5703, hsa-miR-4488, hsa-miR-548f-5p, hsa-miR-4795-3p, hsa-miR-3131, hsa-miR-205-5p, hsa-miR-6732-5p, hsa-miR-1251-5p, hsa-miR-224-5p, hsa-miR-4690-3p, hsa-miR-4277, hsa-miR-520g-3p, hsa-miR-1224-3p, hsa-miR-5591-3p, hsa-miR-5193, hsa-miR-1237-3p, hsa-miR-153-5p, hsa-miR-29b-3p, hsa-miR-1245b-3p, hsa-miR-1343-5p, hsa-let-7a-3p, hsa-miR-1910-5p,
hsa-miR-6784-3p, hsa-miR-4263, hsa-miR-362-5p, hsa-miR-494-5p, hsa-miR-365b-5p, hsa-miR-4329, hsa-miR-5093, hsa-miR-381-3p, hsa-miR-5688, hsa-miR-320c, hsa-miR-5696, hsa-miR-1468-3p, hsa-miR-6893-5p, hsa-miR-132-5p, hsa-miR-3065-5p, hsa-miR-6872-3p, hsa-miR-1296-5p, hsa-miR-4328, hsa-miR-100-3p, hsa-miR-4503, hsa-miR-4477a, hsa-miR-126-5p, hsa-miR-1-3p, hsa-miR-222-3p, hsa-miR-4732-5p,
hsa-miR-4664-5p, hsa-miR-548ay-3p, hsa-miR-3925-5p, hsa-miR-92a-1-5p, hsa-miR-155-3p, hsa-miR-4290, hsa-miR-4632-5p, hsa-miR-4760-5p, hsa-miR-6769b-5p, hsa-miR-920, hsa-miR-4672, hsa-miR-6499-3p, hsa-miR-6501-3p, hsa-miR-302f, hsa-miR-539-3p, hsa-miR-4776-3p, hsa-miR-4324, hsa-miR-4282, hsa-miR-762, hsa-miR-376a-5p, hsa-miR-660-3p, hsa-miR-6878-3p, hsa-miR-6846-5p, hsa-miR-337-3p, hsa-miR-345-3p,
hsa-miR-382-5p, hsa-miR-186-5p, hsa-miR-6763-5p, hsa-miR-4697-3p, hsa-miR-1193, hsa-miR-4718, hsa-miR-2115-3p, hsa-miR-889-5p, hsa-miR-138-5p, hsa-miR-548e-3p, hsa-miR-4536-5p, hsa-miR-1305, hsa-miR-31-5p, hsa-miR-6511b-3p, hsa-miR-6880-5p, hsa-miR-564, hsa-miR-640, hsa-miR-6743-5p, hsa-miR-548ar-5p, hsa-miR-8485, hsa-miR-4744, hsa-miR-4723-3p, hsa-let-7g-3p, hsa-miR-5196-5p, hsa-miR-4279,
hsa-miR-3680-5p, hsa-miR-198, hsa-miR-6726-5p, hsa-miR-20a-5p, hsa-miR-5685, hsa-miR-29c-3p, hsa-miR-203a-5p, hsa-miR-6793-3p, hsa-miR-3190-3p, hsa-miR-324-3p, hsa-miR-2277-3p, hsa-miR-4747-5p, hsa-miR-3160-3p, hsa-miR-3972, hsa-miR-3660, hsa-miR-6862-3p, hsa-miR-302c-3p, hsa-miR-451b, hsa-miR-7152-5p, hsa-miR-597-3p, hsa-miR-6731-5p, hsa-miR-7110-5p, hsa-miR-6826-5p, hsa-miR-330-5p, hsa-miR-3664-3p,
hsa-miR-4287, hsa-miR-510-5p, hsa-miR-4469, hsa-miR-1268b, hsa-miR-6715b-5p, hsa-miR-2115-5p, hsa-miR-766-5p, hsa-miR-644a, hsa-miR-378h, hsa-miR-143-3p, hsa-miR-5589-5p, hsa-miR-651-5p, hsa-miR-6816-3p, hsa-miR-548as-5p, hsa-miR-130a-5p, hsa-miR-484, hsa-miR-4426, hsa-miR-4654, hsa-miR-8089, hsa-miR-6512-3p, hsa-miR-4695-5p, hsa-miR-483-3p, hsa-miR-6737-5p, hsa-miR-7-1-3p, hsa-miR-378i,
hsa-miR-374a-3p, hsa-miR-548a-3p, hsa-miR-6873-3p, hsa-miR-450b-3p, hsa-miR-4663, hsa-miR-520h, hsa-miR-4710, hsa-miR-6875-3p, hsa-miR-769-5p, hsa-miR-3619-3p, hsa-miR-3202, hsa-miR-524-5p, hsa-miR-495-5p, hsa-miR-7107-5p, hsa-miR-27b-3p, hsa-miR-493-5p, hsa-miR-3189-5p, hsa-miR-4456, hsa-miR-590-3p, hsa-miR-519a-3p, hsa-miR-4422, hsa-miR-6802-3p, hsa-miR-876-3p, hsa-miR-141-3p, hsa-miR-6738-5p,
hsa-miR-1236-5p, hsa-miR-1183, hsa-miR-3675-5p, hsa-miR-6768-5p, hsa-miR-320e, hsa-miR-3689c, hsa-miR-4309, hsa-miR-130a-3p, hsa-miR-6128, hsa-miR-877-5p, hsa-miR-4786-5p, hsa-miR-544b, hsa-miR-7974, hsa-miR-6801-5p, hsa-miR-365a-5p, hsa-miR-135b-5p, hsa-miR-7-2-3p, hsa-miR-608, hsa-miR-4655-3p, hsa-miR-216a-5p, hsa-miR-4666b, hsa-miR-541-3p, hsa-miR-7845-5p, hsa-miR-6506-5p, hsa-miR-4265,
hsa-miR-4667-5p, hsa-miR-335-3p, hsa-miR-369-3p, hsa-miR-3132, hsa-miR-595, hsa-miR-1237-5p, hsa-miR-17-5p, hsa-miR-4501, hsa-miR-516b-5p, hsa-miR-6787-3p, hsa-miR-3934-3p, hsa-miR-618, hsa-miR-4757-3p, hsa-miR-6779-5p, hsa-miR-4726-3p, hsa-miR-6861-5p, hsa-miR-1292-3p, hsa-miR-520c-3p, hsa-miR-6754-5p, hsa-miR-4471, hsa-miR-335-5p, hsa-miR-1180-5p, hsa-miR-3148, hsa-miR-188-5p, hsa-miR-625-3p,
hsa-miR-3613-3p, hsa-miR-425-3p, hsa-miR-17-3p, hsa-miR-301a-3p, hsa-miR-133a-3p, hsa-miR-548an, hsa-miR-5697, hsa-miR-628-5p, hsa-miR-4691-3p, hsa-miR-3074-5p, hsa-miR-6085, hsa-miR-4436b-5p, hsa-miR-6790-3p, hsa-miR-641, hsa-miR-142-5p, hsa-miR-3609, hsa-miR-342-5p, hsa-miR-421, hsa-miR-6794-5p, hsa-miR-652-3p, hsa-miR-6797-3p, hsa-miR-4295, hsa-miR-10b-5p, hsa-miR-548ab, hsa-miR-6834-5p,
hsa-miR-5001-5p, hsa-miR-548ay-5p, hsa-miR-4486, hsa-miR-450a-2-3p, hsa-miR-194-3p, hsa-miR-5189-5p, hsa-miR-520f-5p, hsa-miR-6511a-3p, hsa-miR-29a-5p, hsa-miR-4722-5p, hsa-miR-632, hsa-miR-6859-5p, hsa-miR-4272, hsa-miR-136-5p, hsa-miR-4795-5p, hsa-miR-300, hsa-miR-200c-5p, hsa-miR-1250-3p, hsa-miR-4286, hsa-miR-526b-3p, hsa-miR-4765, hsa-miR-3199, hsa-miR-361-5p, hsa-miR-1229-5p, hsa-miR-6748-5p,
hsa-miR-4438, hsa-miR-154-3p, hsa-miR-196b-5p, hsa-miR-652-5p, hsa-miR-4694-3p, hsa-miR-619-5p, hsa-miR-5591-5p, hsa-miR-6825-5p, hsa-miR-3674, hsa-miR-7705, hsa-miR-4446-3p, hsa-miR-3922-3p, hsa-miR-4727-5p, hsa-miR-374a-5p, hsa-miR-6860, hsa-miR-1914-5p, hsa-miR-551b-5p, hsa-miR-190b-5p, hsa-miR-3919, hsa-miR-6727-3p, hsa-miR-4699-5p, hsa-miR-6129, hsa-miR-590-5p, hsa-miR-4298, hsa-miR-6730-3p,
hsa-miR-185-5p, hsa-miR-6760-5p, hsa-miR-450b-5p, hsa-miR-193b-5p, hsa-miR-296-3p, hsa-miR-3606-3p, hsa-miR-3666, hsa-miR-5010-5p, hsa-miR-3613-5p, hsa-miR-4447, hsa-miR-4280, hsa-miR-30c-5p, hsa-miR-3125, hsa-miR-520f-3p, hsa-miR-6832-5p, hsa-miR-4680-5p, hsa-miR-6511a-5p, hsa-miR-1271-3p, hsa-miR-122-5p, hsa-miR-4662a-5p, hsa-miR-4797-5p, hsa-miR-4653-3p, hsa-miR-582-5p, hsa-miR-1185-2-3p, hsa-miR-4261,
hsa-miR-130b-3p, hsa-miR-664b-3p, hsa-miR-4306, hsa-miR-6762-3p, hsa-miR-4473, hsa-miR-6807-5p, hsa-miR-6849-3p, hsa-miR-492, hsa-miR-215-5p, hsa-miR-518e-5p, hsa-miR-192-3p, hsa-miR-95-5p, hsa-miR-548j-5p, hsa-miR-6824-3p, hsa-miR-6165, hsa-miR-329-3p, hsa-miR-3929, hsa-miR-513c-3p, hsa-miR-2116-3p, hsa-let-7a-5p, hsa-miR-451a, hsa-miR-6808-5p, hsa-miR-139-5p, hsa-miR-3911, hsa-miR-4266,
hsa-miR-409-5p, hsa-miR-591, hsa-miR-5698, hsa-miR-3614-5p, hsa-miR-4635, hsa-miR-5681a, hsa-miR-4756-3p, hsa-miR-6871-3p, hsa-miR-514b-5p, hsa-miR-3153, hsa-miR-4688, hsa-miR-3678-3p, hsa-miR-432-5p, hsa-miR-3152-3p, hsa-miR-2276-5p, hsa-miR-7108-3p, hsa-miR-4747-3p, hsa-miR-1273h-5p, hsa-miR-5089-5p, hsa-miR-3183, hsa-miR-218-5p, hsa-miR-6734-5p, hsa-miR-1299, hsa-miR-3116, hsa-miR-146a-3p,
hsa-miR-519d-5p, hsa-miR-218-1-3p, hsa-miR-548x-5p, hsa-miR-4709-5p, hsa-miR-339-3p, hsa-miR-4433b-3p, hsa-miR-6848-3p, hsa-miR-3130-5p, hsa-miR-548aa, hsa-miR-4733-3p, hsa-miR-4433a-3p, hsa-miR-6867-3p, hsa-miR-1206, hsa-miR-93-5p, hsa-miR-6074, hsa-miR-758-3p, hsa-miR-1207-5p, hsa-miR-409-3p, hsa-miR-619-3p, hsa-miR-302b-5p, hsa-miR-328-5p, hsa-miR-4728-5p, hsa-miR-5680, hsa-miR-5699-5p, hsa-miR-3149,
hsa-miR-384, hsa-miR-1225-5p, hsa-miR-323a-5p, hsa-miR-767-3p, hsa-miR-4659b-3p, hsa-miR-5702, hsa-miR-7114-3p, hsa-miR-4724-5p, hsa-miR-671-5p, hsa-miR-30c-1-3p, hsa-miR-6833-3p, hsa-miR-4428
